uracil binding
Arabidopsis thaliana, Gene Ontology annotations

Binding to uracil.

Identifier: GO:0002058
Parent terms: is a pyrimidine nucleobase binding
Aspect: molecular function
Evidence codes: IBA biological aspect of ancestor

Genes annotated directly (1):
- PYD1 (pyrimidine 1): enables, IBA
